Organism: Xenopus tropicalis
Source: Alliance of Genome Resources disease annotations
Evidence codes: IEA electronic annotation

Associated genes (1):
- mocs3: implicated via orthology, IEA based on MOCS3 (Hsa)

Further genes annotated to more specific terms (3):
gphn, LOC105945135, mocs1

Disease: molybdenum cofactor deficiency
A metal metabolism disease characterized by encephalopathy that worsens over time resulting from the absence of molybdenum cofactor which leads to accumulation of toxic levels of sulphite and neurological damage.
Identifier: DOID:0111165
Synonyms: combined deficiency of sulfite oxidase, xanthine dehydrogenase and aldehyde oxidase; COMBINED MOLYBDOFLAVOPROTEIN ENZYME DEFICIENCY; MOCOD
Parent terms: is a metal metabolism disorder
Child terms with annotated genes: molybdenum cofactor deficiency type B (1); molybdenum cofactor deficiency type A (1); molybdenum cofactor deficiency type C (1)
